Organism: Homo sapiens
Source: miEAA, NPInter mature

microRNAs (7):
- hsa-miR-29a-5p
- hsa-miR-29b-2-5p
- hsa-miR-326
- hsa-miR-330-3p
- hsa-miR-375-3p
- hsa-miR-431-5p
- hsa-miR-760

microRNA set: CTD-2281E23.1
